# single_gene_4 iModulon

Organism: Pseudomonas syringae pv. tomato DC3000
Source: iModulonDB, dataset modulome
Method: independent component analysis of an RNA expression compendium
Expression variance explained: 0.12%

Member genes:
- PSPTO_RS04990: hypothetical protein
- PSPTO_RS09775: DUF1534 domain-containing protein
- PSPTO_RS11075: DUF1534 domain-containing protein
- PSPTO_2240: helix-turn-helix domain-containing protein [Transcription]
- PSPTO_RS11875: DUF1534 domain-containing protein
- PSPTO_RS18715: DUF1534 domain-containing protein

Function: helix-turn-helix domain-containing protein, genes of unknown function
Category: Noise
